Ahcy (S-adenosylhomocysteine hydrolase)
Mus musculus, TFLink, small- and large-scale evidence

Targets (113):
- Ank1 (ankyrin 1, erythroid)
- Arid1a (AT-rich interaction domain 1A)
- Asb7 (ankyrin repeat and SOCS box-containing 7)
- Asnsd1 (asparagine synthetase domain containing 1)
- Atp11b (ATPase, class VI, type 11B)
- Baz2b (bromodomain adjacent to zinc finger domain, 2B)
- Bcl6 (B cell leukemia/lymphoma 6)
- Ccng2 (cyclin G2)
- Cdca7 (cell division cycle associated 7)
- Cdk5rap1 (CDK5 regulatory subunit associated protein 1)
- Cdkal1 (CDK5 regulatory subunit associated protein 1-like 1)
- Cenpu (centromere protein U)
- Champ1 (chromosome alignment maintaining phosphoprotein 1)
- Cpsf1 (cleavage and polyadenylation specific factor 1)
- Dbf4 (DBF4 zinc finger)
- Dnajc2 (DnaJ heat shock protein family (Hsp40) member C2)
- Dsn1 (DSN1 homolog, MIS12 kinetochore complex component)
- Efcab7 (EF-hand calcium binding domain 7)
- Ep300 (E1A binding protein p300)
- Epm2a (epilepsy, progressive myoclonic epilepsy, type 2 gene alpha)
- Ets2 (Ets proto-oncogene 2, transcription factor)
- Exoc2 (exocyst complex component 2)
- Filip1l (filamin A interacting protein 1-like)
- Frat2 (frequently rearranged in advanced T cell lymphomas 2)
- Gm20422
- Gm5113 (predicted gene 5113)
- Gm5447 (predicted gene 5447)
- Grb10 (growth factor receptor bound protein 10)
- Gtf2a1 (general transcription factor II A, 1)
- Gtf3c6 (general transcription factor IIIC, polypeptide 6, alpha)
- H3c2 (H3 clustered histone 2)
- H4c1 (H4 clustered histone 1)
- Hdgfl3 (HDGF like 3)
- Hmg20a (high mobility group 20A)
- Hook3 (hook microtubule tethering protein 3)
- Hp1bp3 (heterochromatin protein 1, binding protein 3)
- Hs2st1 (heparan sulfate 2-O-sulfotransferase 1)
- Hycc2 (hyccin PI4KA lipid kinase complex subunit 2)
- Immt (inner membrane protein, mitochondrial)
- Iqcg (IQ motif containing G)
- Irf2bp2 (interferon regulatory factor 2 binding protein 2)
- Itgb3bp (integrin beta 3 binding protein (beta3-endonexin))
- Kdm1a (lysine (K)-specific demethylase 1A)
- Khdc4 (KH domain containing 4, pre-mRNA splicing factor)
- Kmt2a (lysine (K)-specific methyltransferase 2A)
- Lins1 (lines homolog 1)
- Lpcat3 (lysophosphatidylcholine acyltransferase 3)
- Lrp12 (low density lipoprotein-related protein 12)
- Marchf7 (membrane associated ring-CH-type finger 7)
- Mcoln1 (mucolipin 1)
- Mettl15 (methyltransferase like 15)
- Mgme1 (mitochondrial genome maintenance exonuclease 1)
- Mrpl44 (mitochondrial ribosomal protein L44)
- Mrpl46 (mitochondrial ribosomal protein L46)
- Mrps11 (mitochondrial ribosomal protein S11)
- Msl2 (MSL complex subunit 2)
- Mterf4 (mitochondrial transcription termination factor 4)
- Mtf2 (metal response element binding transcription factor 2)
- Mtfr1l (mitochondrial fission regulator 1-like)
- Nckap1 (NCK-associated protein 1)
- Ndufb3 (NADH:ubiquinone oxidoreductase subunit B3)
- Ndufs7 (NADH:ubiquinone oxidoreductase core subunit S7)
- Nme6 (NME/NM23 nucleoside diphosphate kinase 6)
- Nop58 (NOP58 ribonucleoprotein)
- Nsl1 (NSL1, MIS12 kinetochore complex component)
- Oxr1 (oxidation resistance 1)
- Plekhg4 (pleckstrin homology and RhoGEF domain containing G4)
- Pou2f1 (POU domain, class 2, transcription factor 1)
- Ppm1a (protein phosphatase 1A, magnesium dependent, alpha isoform)
- Prelid1 (PRELI domain containing 1)
- Prkd3 (protein kinase D3)
- Prrc2a (proline-rich coiled-coil 2A)
- Psmc2 (proteasome (prosome, macropain) 26S subunit, ATPase 2)
- Ptbp3 (polypyrimidine tract binding protein 3)
- Pxk (PX domain containing serine/threonine kinase)
- Rad51b (RAD51 paralog B)
- Rad54b (RAD54 homolog B (S. cerevisiae))
- Rbks (ribokinase)
- Rictor (RPTOR independent companion of MTOR, complex 2)
- Rmi2 (RecQ mediated genome instability 2)
- Rnf170 (ring finger protein 170)
- Rpl22l1 (ribosomal protein L22 like 1)
- Rpl35a (ribosomal protein L35A)
- Rpl5 (ribosomal protein L5)
- Rps14 (ribosomal protein S14)
- Rps6 (ribosomal protein S6)
- Rxylt1 (ribitol xylosyltransferase 1)
- Sacs (sacsin)
- Samd9l (sterile alpha motif domain containing 9-like)
- Scaf11 (SR-related CTD-associated factor 11)
- Sec24b (SEC24 homolog B, COPII coat complex component)
- Selenof (selenoprotein F)
- Sf3a2 (splicing factor 3a, subunit 2)
- Smad2 (SMAD family member 2)
- Smim30 (small integral membrane protein 30)
- Smim8 (small integral membrane protein 8)
- Snrnp70 (small nuclear ribonucleoprotein 70 (U1))
- Snrpb (small nuclear ribonucleoprotein B)
- Snx5 (sorting nexin 5)
- Spg11 (SPG11, spatacsin vesicle trafficking associated)
- Srsf6 (serine and arginine-rich splicing factor 6)
- Tal1 (T cell acute lymphocytic leukemia 1)
- Tatdn3 (TatD DNase domain containing 3)
- Tex14 (testis expressed gene 14 intercellular bridge forming factor)
- Tex15 (testis expressed gene 15 meiosis and synapsis associated)
- Tspan9 (tetraspanin 9)
- Wac (WW domain containing adaptor with coiled-coil)
- Wdfy1 (WD repeat and FYVE domain containing 1)
- Xpot (exportin, tRNA (nuclear export receptor for tRNAs))
- Zc3hc1 (zinc finger, C3HC type 1)
- Zfp146 (zinc finger protein 146)
- Zfp866 (zinc finger protein 866)
- Zscan12 (zinc finger and SCAN domain containing 12)
